# familial restrictive cardiomyopathy 3

Organism: Danio rerio
Source: Alliance of Genome Resources disease annotations
Evidence codes: IEA electronic annotation

A restrictive cardiomyopathy that has material basis in heterozygous mutation in the TNNT2 gene on chromosome 1q32.1.

Associated genes (3):
- tnnt2c (troponin T2c, cardiac): implicated via orthology, IEA based on TNNT2 (Hsa)
- tnnt2a (troponin T type 2a (cardiac)): implicated via orthology, IEA based on TNNT2 (Hsa)
- tnnt2b (troponin T type 2b (cardiac)): implicated via orthology, IEA based on TNNT2 (Hsa)

Identifier: DOID:0111427
Synonyms: RCM3; restrictive cardiomyopathy 3
Parent terms: is a restrictive cardiomyopathy
